Organism: Danio rerio
Source: FishEnrichr library Phenotype GeneRIF Predicted zscore
Set type: genes predicted for the term from their co-expression with genes already linked to it

Genes (95):
ackr3b, ajuba, akt2, amotl2a, atp1a1a.2, boc, cav3, cdh2, cdkn1ca, cdon, cemip2, chrnd, cldn5a, col11a2, col18a1a, col1a1a, col1a1b, col4a5, col4a6, cxcl12b, dag1, dla, dld, dlx3b, dusp6,
egfl6, epha4a, ephb4b, ewsr1a, fbn3, fgfr2, flncb, foxc1a, foxi3a, fras1, frem1b, frem3, fzd2, fzd7a, gatm, gli1, gli2a, gli2b, greb1, hmcn2, hoxb1a, hoxc9a, hoxd4a, igf2bp1, isl2a,
itga8, jam3b, lama1, lama5, lamb1a, lfng, mdka, meis1b, meis3, meox1, mmp11a, mmp15b, naca, net1, neurog1, ngs, nkx2.7, nog1, notch3, pax9, pitx3, plod1a, ptch2, rhbg, rpl36,
sec31a, serpinh1b, slit3, smad1, smo, smyd1b, smyhc1, sox9a, sp9, sparc, sulf1, tfap2a, tnnt3a, tp63, unc45b, wls, wnt5b, yap1, zeb1b, znf503

Gene set: pharyngeal pouch
